Organism: Rattus norvegicus
Source: Rat Genome Database disease ontology annotations
Evidence codes: ISO sequence orthology

Genes annotated directly (1):
- Il25 (interleukin 25): ISO PMID:28246365

Disease: Amoebic Dysentery due to Entamoeba Histolytica
Identifier: DOID:9000917
Parent terms: is a Amebic Dysentery
